# Abnormal QT Variability MP:0004156

Organism: Mus musculus
Source: Enrichr library MGI Mammalian Phenotype Level 4 2024
Set type: genes associated with a phenotype
Resource: http://www.informatics.jax.org/

Genes (11):
- Aff2 (AF4/FMR2 family, member 2)
- Cecr2 (CECR2, histone acetyl-lysine reader)
- Gatm (glycine amidinotransferase (L-arginine:glycine amidinotransferase))
- Impact (impact, RWD domain protein)
- Nhlh1 (nescient helix loop helix 1)
- Phactr4 (phosphatase and actin regulator 4)
- Pla2g10 (phospholipase A2, group X)
- Rnf208 (ring finger protein 208)
- Scarb2 (scavenger receptor class B, member 2)
- Slc13a5 (solute carrier family 13 (sodium-dependent citrate transporter), member 5)
- Ucp1 (uncoupling protein 1 (mitochondrial, proton carrier))
